Organism: Homo sapiens
Source: Harmonizome dataset ENCODE Transcription Factor Targets (part 4 of 4)
Set type: transcription factor
Association: target gene-transcription factor associations by binding of transcription factor near transcription start site of gene
Measurement: transcription factor DNA-binding by ChIP-seq

Genes, continued:
PLXNC1, PLXND1, PM20D2, PMAIP1, PMCH, PMEL, PMEPA1, PMF1, PMF1-BGLAP, PMFBP1, PML, PMM1, PMM2, PMPCA, PMPCB, PMS1, PMS2, PMS2P1, PMS2P3, PMS2P4, PMS2P5, PMVK, PNCK, PNISR, PNKD,
PNKP, PNMA1, PNMA8A, PNMT, PNN, PNO1, PNP, PNPLA1, PNPLA2, PNPLA3, PNPLA4, PNPLA6, PNPLA7, PNPLA8, PNPO, PNPT1, PNRC1, PNRC2, POC1A, POC1B, POC1B-GALNT4, POC5, PODNL1, PODXL2, POFUT1,
POFUT2, POFUT3, POFUT4, POGK, POGLUT1, POGLUT2, POGLUT3, POGZ, POLA1, POLA2, POLB, POLD1, POLD2, POLD3, POLD4, POLDIP2, POLDIP3, POLE2, POLE3, POLE4, POLG, POLG2, POLH, POLI, POLK,
POLL, POLM, POLQ, POLR1A, POLR1B, POLR1C, POLR1D, POLR1E, POLR1G, POLR2A, POLR2B, POLR2C, POLR2D, POLR2E, POLR2F, POLR2G, POLR2H, POLR2I, POLR2J, POLR2J3, POLR2J4, POLR2K, POLR2L, POLR2M, POLR3A,
POLR3B, POLR3C, POLR3D, POLR3E, POLR3F, POLR3G, POLR3GL, POLR3H, POLR3K, POLRMT, POM121, POM121C, POM121L2, POMGNT2, POMK, POMP, POMT1, POMT2, POMZP3, PON2, PON3, POP1, POP4, POP5, POP7,
POPDC1, POPDC1-AS1, POR, PORCN, POT1, POTEKP, POU2AF1, POU2F1, POU2F2, POU2F3, POU3F1, POU3F2, POU4F1, POU6F1, PP12613, PP2D1, PPA1, PPA2, PPAN, PPAN-P2RY11, PPARD, PPARGC1B, PPAT, PPBPP2, PPCDC,
PPCS, PPDPF, PPFIA1, PPFIA3, PPFIBP1, PPFIBP2, PPHLN1, PPIA, PPIB, PPID, PPIE, PPIF, PPIG, PPIH, PPIL1, PPIL2, PPIL3, PPIL4, PPIL6, PPIP5K2, PPM1A, PPM1B, PPM1D, PPM1E, PPM1F,
PPM1G, PPM1H, PPM1J, PPM1K, PPM1L, PPM1M, PPM1N, PPME1, PPOX, PPP1CA, PPP1CB, PPP1CC, PPP1R12A, PPP1R12B, PPP1R12C, PPP1R13B, PPP1R13L, PPP1R14A, PPP1R14B, PPP1R14C, PPP1R15A, PPP1R15B, PPP1R16B, PPP1R2, PPP1R21,
PPP1R26, PPP1R27, PPP1R35, PPP1R37, PPP1R3B, PPP1R3D, PPP1R3E, PPP1R3F, PPP1R3G, PPP1R42, PPP1R7, PPP1R8, PPP1R9B, PPP2CA, PPP2CB, PPP2R1A, PPP2R1B, PPP2R2A, PPP2R2D, PPP2R3B, PPP2R3C, PPP2R5A, PPP2R5B, PPP2R5C, PPP2R5D,
PPP2R5E, PPP3CA, PPP3CA-DT, PPP3CB, PPP3CC, PPP3R1, PPP4C, PPP4R1, PPP4R1L, PPP4R2, PPP4R3A, PPP4R3B, PPP5C, PPP6C, PPP6R1, PPP6R2, PPP6R3, PPRC1, PPT1, PPTC7, PPWD1, PQBP1, PRADC1, PRAF2, PRAM1,
PRAME, PRC1, PRCC, PRCD, PRCP, PRDM1, PRDM10, PRDM10-DT, PRDM15, PRDM2, PRDM4, PRDM8, PRDX1, PRDX2, PRDX3, PRDX4, PRDX5, PRDX6, PREB, PRECSIT, PRELID1, PRELID2, PRELID3A, PRELID3B, PREP,
PREPL, PREX1, PRF1, PRG3, PRH1-PRR4, PRICKLE1, PRICKLE3, PRICKLE4, PRIM1, PRIM2, PRIMPOL, PRKAA1, PRKAB1, PRKAB2, PRKACA, PRKACB, PRKAG1, PRKAR1A, PRKAR1B, PRKAR2A, PRKAR2B, PRKCA, PRKCB, PRKCD, PRKCE,
PRKCG, PRKCH, PRKCI, PRKCQ, PRKCSH, PRKD2, PRKDC, PRKN, PRKRA, PRKRIP1, PRKX, PRLR, PRMT1, PRMT2IP, PRMT3, PRMT5, PRMT6, PRMT7, PRMT9, PRND, PRNP, PROCA1, PROCR, PROKR1, PRORP,
PRORSD1P, PROS1, PROSER1, PROSER2, PROSER3, PROX1, PROX2, PRP4K, PRPF18, PRPF19, PRPF3, PRPF31, PRPF38A, PRPF38B, PRPF39, PRPF4, PRPF40A, PRPF40B, PRPF6, PRPF8, PRPH, PRPS1, PRPS2, PRPSAP1, PRPSAP2,
PRR11, PRR12, PRR13, PRR14, PRR14L, PRR16, PRR18, PRR19, PRR29, PRR5, PRR5-ARHGAP8, PRR7, PRR9, PRRC1, PRRC2C, PRRG1, PRRG2, PRRT2, PRRT3, PRSS16, PRSS21, PRSS27, PRSS30P, PRSS42P, PRSS50,
PRSS8, PRTFDC1, PRUNE1, PRXL2A, PRXL2B, PRXL2C, PSAP, PSAT1, PSCA, PSD, PSD4, PSEN1, PSEN2, PSENEN, PSIP1, PSKH1, PSMA1, PSMA2, PSMA3, PSMA3-AS1, PSMA4, PSMA5, PSMA6, PSMA7, PSMB1,
PSMB10, PSMB2, PSMB3, PSMB4, PSMB5, PSMB6, PSMB7, PSMB8, PSMC1, PSMC2, PSMC3, PSMC3IP, PSMC4, PSMC5, PSMC6, PSMD1, PSMD10, PSMD11, PSMD12, PSMD13, PSMD14, PSMD2, PSMD3, PSMD4, PSMD5,
PSMD6, PSMD7, PSMD8, PSMD9, PSME1, PSME2, PSME3, PSME3IP1, PSME4, PSMG1, PSMG2, PSMG3, PSMG4, PSORS1C2, PSPC1, PSPH, PSPN, PSRC1, PSTK, PSTPIP2, PTAR1, PTBP1, PTBP2, PTBP3, PTCD1,
PTCD2, PTCD3, PTCH1, PTCH2, PTDSS1, PTDSS2, PTEN, PTER, PTGDR2, PTGDS, PTGER3, PTGER4, PTGES2, PTGES3, PTGFRN, PTGIR, PTGR1, PTGR2, PTH2, PTH2R, PTHLH, PTK2, PTK2B, PTK6, PTMA,
PTMS, PTOV1, PTP4A1, PTP4A2, PTPA, PTPDC1, PTPMT1, PTPN1, PTPN11, PTPN12, PTPN18, PTPN2, PTPN21, PTPN22, PTPN23, PTPN4, PTPN6, PTPN7, PTPN9, PTPRC, PTPRCAP, PTPRF, PTPRG, PTPRJ, PTPRM,
PTPRS, PTPRU, PTPRVP, PTRH1, PTRH2, PTRHD1, PTS, PTTG1, PTTG1IP, PTTG2, PUDP, PUF60, PUM1, PUM2, PUM3, PURA, PURB, PURG, PUS1, PUS10, PUS3, PUS7, PUS7L, PUSL1, PVRIG,
PVT1, PWP1, PWP2, PWWP2A, PWWP2B, PXK, PXMP4, PXN, PXT1, PXYLP1, PYCARD, PYCR1, PYCR2, PYCR3, PYDC1, PYGB, PYGL, PYGM, PYGO2, PYHIN1, PYROXD1, PYROXD2, PYY2, QARS, QDPR,
QKI, QNG1, QPCTL, QPRT, QRFP, QRICH1, QRSL1, QSER1, QSOX1, QSOX2, QTMAN, QTRT1, QTRT2, R3HCC1, R3HCC1L, R3HDM1, R3HDM4, RAB10, RAB11A, RAB11B, RAB11FIP1, RAB11FIP2, RAB11FIP3, RAB11FIP5, RAB12,
RAB13, RAB14, RAB18, RAB19, RAB1A, RAB1B, RAB20, RAB21, RAB22A, RAB23, RAB24, RAB26, RAB27A, RAB28, RAB29, RAB2A, RAB2B, RAB30, RAB31, RAB32, RAB33A, RAB33B, RAB34, RAB35, RAB36,
RAB38, RAB39A, RAB39B, RAB3A, RAB3C, RAB3GAP1, RAB3GAP2, RAB3IL1, RAB3IP, RAB40B, RAB40C, RAB42, RAB43, RAB4A, RAB4B, RAB4B-EGLN2, RAB5A, RAB5B, RAB5C, RAB5IF, RAB6A, RAB6B, RAB7A, RAB8A, RAB8B,
RAB9A, RABAC1, RABEP1, RABEP2, RABEPK, RABGAP1, RABGAP1L, RABGEF1, RABGGTA, RABGGTB, RABIF, RABL2A, RABL3, RABL6, RAC1, RAC2, RAC3, RACGAP1, RAD1, RAD17, RAD18, RAD21, RAD21-AS1, RAD21L1, RAD23A,
RAD23B, RAD50, RAD51, RAD51AP1, RAD51AP2, RAD51B, RAD51C, RAD51D, RAD51L3-RFFL, RAD52, RAD54B, RAD54L, RAD54L2, RAD9A, RAD9B, RADIL, RADX, RAE1, RAET1K, RAF1, RAI1, RAI14, RALA, RALB, RALBP1,
RALGAPA1, RALGAPA2, RALGAPB, RALGDS, RALGPS2, RALY, RAMAC, RAMP1, RAN, RANBP1, RANBP10, RANBP2, RANBP3, RANBP6, RANBP9, RANGAP1, RANGRF, RAP1A, RAP1B, RAP1GAP, RAP1GDS1, RAP2A, RAP2B, RAP2C, RAPGEF1,
RAPGEF3, RAPGEF6, RAPGEFL1, RAPH1, RARA, RARB, RARS1, RARS2, RASA1, RASA2, RASA3, RASAL1, RASAL2, RASAL3, RASD1, RASGEF1B, RASGRP1, RASGRP2, RASGRP3, RASGRP4, RASIP1, RASL10B, RASL11A, RASL11B, RASSF1,
RASSF2, RASSF3, RASSF4, RASSF5, RASSF6, RASSF7, RAVER1, RAVER2, RB1, RB1CC1, RBAK, RBAK-RBAKDN, RBBP4, RBBP5, RBBP6, RBBP7, RBBP8, RBBP9, RBCK1, RBFA, RBFOX2, RBIS, RBKS, RBL1, RBL2,
RBM10, RBM11, RBM12, RBM12B, RBM12B-AS1, RBM14, RBM14-RBM4, RBM15, RBM15B, RBM17, RBM18, RBM19, RBM20, RBM22, RBM23, RBM25, RBM26, RBM26-AS1, RBM27, RBM28, RBM3, RBM33, RBM34, RBM38, RBM39,
RBM4, RBM41, RBM42, RBM43, RBM45, RBM47, RBM48, RBM4B, RBM5, RBM6, RBM7, RBM8A, RBMS2, RBMS3, RBMX, RBMX2, RBMXL1, RBP5, RBPJ, RBPJL, RBPMS, RBSN, RBX1, RC3H2, RCAN1,
RCAN3, RCAN3AS, RCBTB1, RCBTB2, RCC1, RCC2, RCCD1, RCE1, RCHY1, RCL1, RCN1, RCN2, RCN3, RCOR1, RCOR2, RCOR3, RCSD1, RD3, RDH10, RDH11, RDH13, RDH14, RDM1, RDX, REC8,
RECQL, RECQL4, RECQL5, REDIC1, REEP3, REEP4, REEP5, REEP6, REL, RELA, RELB, RELCH, RELL1, RELL2, RELN, RELT, REM2, REPIN1, REPS1, REPS2, RER1, RERE, RESF1, REST, RETREG2,
RETREG3, RETSAT, REV1, REV3L, REX1BD, REXO1, REXO2, REXO4, RFC1, RFC2, RFC3, RFC4, RFC5, RFESD, RFFL, RFK, RFNG, RFPL4B, RFT1, RFTN1, RFWD3, RFX1, RFX2, RFX3, RFX5,
RFX7, RFXANK, RFXAP, RGCC, RGL1, RGL2, RGMB, RGP1, RGPD5, RGPD8, RGS10, RGS14, RGS16, RGS19, RGS2, RGS3, RGS5, RGS9, RGS9BP, RHAG, RHBDD1, RHBDD2, RHBDD3, RHBDF1, RHBDL1,
RHBDL3, RHCE, RHEB, RHEBL1, RHEX, RHNO1, RHOA, RHOB, RHOBTB1, RHOBTB3, RHOC, RHOD, RHOF, RHOG, RHOH, RHOQ, RHOT1, RHOT2, RHOV, RHPN1, RHPN1-AS1, RHPN2, RIBC1, RIC1, RIC3,
RIC8A, RIC8B, RICTOR, RIDA, RIF1, RIGI, RILP, RILPL1, RILPL2, RIMKLB, RIMOC1, RIMS3, RIN1, RIN3, RING1, RINT1, RIOK1, RIOK2, RIOK3, RIOX1, RIOX2, RIPK2, RIPK3, RIPOR1, RIPOR2,
RIPOR3, RIT1, RITA1, RLF, RLIG1, RLIM, RLN3, RMC1, RMDN1, RMDN3, RMI1, RMI2, RMND1, RMND5B, RMP64, RMRP, RNASE1, RNASE4, RNASE6, RNASEH1, RNASEH2A, RNASEH2B, RNASEH2C, RNASEK, RNASEK-C17orf49,
RNASEL, RNASET2, RND1, RND2, RNF10, RNF103, RNF11, RNF111, RNF113A, RNF114, RNF115, RNF121, RNF122, RNF123, RNF125, RNF126, RNF13, RNF130, RNF135, RNF138, RNF138P1, RNF139, RNF14, RNF141, RNF144A,
RNF145, RNF146, RNF149, RNF151, RNF157, RNF166, RNF167, RNF168, RNF169, RNF170, RNF181, RNF182, RNF183, RNF185, RNF187, RNF19A, RNF19B, RNF2, RNF20, RNF207, RNF213, RNF214, RNF215, RNF216, RNF216P1,
RNF217, RNF217-AS1, RNF224, RNF24, RNF25, RNF26, RNF31, RNF32, RNF32-DT, RNF34, RNF38, RNF4, RNF40, RNF41, RNF43, RNF44, RNF5P1, RNF6, RNF7, RNF8, RNFT1, RNFT2, RNGTT, RNH1, RNLS,
RNMT, RNPC3, RNPEP, RNPEPL1, RNPS1, RNU11, RNU12, RNU4ATAC, RNU6ATAC, ROBO3, ROCK2, ROGDI, ROM1, ROMO1, ROPN1L, ROR2, RP1L1, RP2, RP9, RP9P, RPA1, RPA2, RPA3, RPAIN, RPAP1,
RPAP2, RPAP3, RPE, RPF1, RPF2, RPGR, RPGRIP1L, RPIA, RPL10, RPL10A, RPL11, RPL12, RPL13, RPL13A, RPL13AP5, RPL14, RPL15, RPL17, RPL17-C18orf32, RPL18, RPL18A, RPL19, RPL21, RPL21P28, RPL22,
RPL22L1, RPL23, RPL23A, RPL23AP53, RPL23AP7, RPL24, RPL26, RPL26L1, RPL27, RPL27A, RPL28, RPL29, RPL3, RPL30, RPL31, RPL32, RPL32P3, RPL34, RPL35, RPL35A, RPL36, RPL36A, RPL36A-HNRNPH2, RPL36AL, RPL37,
RPL37A, RPL38, RPL39, RPL39L, RPL4, RPL41, RPL5, RPL6, RPL7, RPL7A, RPL7L1, RPL9, RPLP0, RPLP1, RPLP2, RPN1, RPN2, RPP14, RPP25, RPP25L, RPP30, RPP38, RPP38-DT, RPP40, RPPH1,
RPRD1A, RPRD1B, RPRD2, RPRM, RPS10, RPS10-NUDT3, RPS11, RPS12, RPS13, RPS14, RPS15, RPS15A, RPS16, RPS19, RPS19BP1, RPS2, RPS20, RPS21, RPS23, RPS24, RPS25, RPS26, RPS27, RPS27A, RPS27L,
RPS28, RPS29, RPS3, RPS3A, RPS4X, RPS5, RPS6, RPS6KA1, RPS6KA3, RPS6KA4, RPS6KA5, RPS6KB1, RPS6KB2, RPS6KC1, RPS6KL1, RPS7, RPS8, RPS9, RPSA, RPSA2, RPTOR, RPUSD1, RPUSD2, RPUSD3, RPUSD4,
RRAGA, RRAGB, RRAGC, RRAGD, RRAS, RRBP1, RREB1, RRM1, RRM2, RRM2B, RRN3, RRN3P1, RRN3P3, RRP1, RRP12, RRP15, RRP1B, RRP36, RRP7A, RRP7BP, RRP8, RRP9, RRS1, RSAD1, RSBN1,
RSBN1L, RSF1, RSL1D1, RSL24D1, RSPH1, RSPH14, RSPH3, RSPH6A, RSPRY1, RSRC1, RSRC2, RSRP1, RSU1, RTBDN, RTCA, RTCB, RTEL1, RTEL1-TNFRSF6B, RTF1, RTF2, RTKN, RTL10, RTL6, RTL8A, RTL8C,
RTL9, RTN2, RTN3, RTN4, RTN4IP1, RTN4R, RTN4RL2, RTP3, RTRAF, RTTN, RUBCN, RUBCNL, RUFY1, RUFY2, RUFY3, RUNDC1, RUNX1, RUNX3, RUSC1, RUSC1-AS1, RUSC2, RUSF1, RUVBL1, RUVBL2, RWDD1,
RWDD2A, RWDD2B, RWDD3, RWDD4, RXRA, RYBP, RYK, RYR1, S100A1, S100A11, S100A13, S100A2, S100A4, S100A5, S100P, S100PBP, S100Z, S1PR1, S1PR2, S1PR3, S1PR4, S1PR5, SAAL1, SAC3D1, SACK1A,
SACK1D, SACK1E, SACK1F, SACK1G, SACK1H, SACM1L, SAE1, SAFB, SAFB2, SAGE1, SAMD1, SAMD10, SAMD11, SAMD12, SAMD12-AS1, SAMD13, SAMD15, SAMD3, SAMD4A, SAMD4B, SAMD5, SAMD8, SAMHD1, SAMM50, SAMSN1,
SAMTOR, SANBR, SAP130, SAP18, SAP30, SAP30BP, SAP30L, SAPCD2, SAR1A, SAR1B, SARAF, SARM1, SARNP, SARS1, SARS2, SART1, SART3, SASH3, SASS6, SAT1, SAT2, SATB2, SATL1, SAV1, SAXO2,
SAXO4, SAXO6, SAYSD1, SBDS, SBDSP1, SBK1, SBK3, SBNO1, SBNO2, SC5D, SCAF1, SCAF11, SCAF4, SCAF8, SCAI, SCAMP1, SCAMP2, SCAMP3, SCAMP4, SCAMP5, SCAND1, SCAND2P, SCAP, SCARA5, SCARB1,
SCARB2, SCARNA12, SCARNA13, SCARNA16, SCARNA17, SCARNA2, SCARNA27, SCARNA9L, SCCPDH, SCD, SCD5, SCFD1, SCFD2, SCG3, SCG5, SCGB1C1, SCIMP, SCLT1, SCLY, SCMH1, SCML1, SCML2, SCN2A, SCN3A, SCN5A,
SCN8A, SCN9A, SCNM1, SCNN1G, SCO1, SCO2, SCPEP1, SCRIB, SCRN1, SCRN2, SCRN3, SCRT1, SCRT2, SCYL1, SCYL2, SCYL3, SDAD1, SDC1, SDC3, SDC4, SDCBP, SDCCAG8, SDE2, SDF2, SDF2L1,
SDF4, SDHA, SDHAF1, SDHAF2, SDHAF3, SDHAF4, SDHAP1, SDHAP3, SDHB, SDHC, SDHD, SDK1, SDR39U1, SDR42E1, SDS, SDSL, SEC11A, SEC11C, SEC13, SEC14L1, SEC14L4, SEC14L5, SEC16A, SEC22A, SEC22B,
SEC22C, SEC23A, SEC23B, SEC23IP, SEC24A, SEC24B, SEC24B-AS1, SEC24C, SEC24D, SEC31A, SEC61A1, SEC61A2, SEC61B, SEC61G, SEC62, SEC63, SECISBP2, SECISBP2L, SECTM1, SEH1L, SEL1L, SEL1L3, SELENBP1, SELENOF, SELENOH,
SELENOI, SELENOK, SELENOM, SELENON, SELENOO, SELENOP, SELENOT, SELENOW, SELL, SELPLG, SEM1, SEMA3C, SEMA4A, SEMA4B, SEMA4C, SEMA4F, SEMA5A, SEMA6A, SEMA6B, SEMA6C, SEMA7A, SENP1, SENP2, SENP3, SENP3-EIF4A1,
SENP5, SENP6, SENP7, SEPHS1, SEPHS2, SEPSECS, SEPT5-GP1BB, SEPTIN1, SEPTIN11, SEPTIN12, SEPTIN2, SEPTIN5, SEPTIN6, SEPTIN7, SEPTIN7P2, SEPTIN7P9, SEPTIN8, SEPTIN9, SERAC1, SERBP1, SERF2, SERF2-C15ORF63, SERGEF, SERHL, SERHL2,
SERINC1, SERINC2, SERINC3, SERINC4, SERINC5, SERP1, SERPINB1, SERPINB6, SERPINB8, SERPINB9, SERPINE1, SERPINF1, SERPINH1, SERPINI1, SERTAD1, SERTAD2, SERTAD3, SESN1, SESN2, SESN3, SESTD1, SET, SETBP1, SETD1A, SETD1B,
SETD2, SETD3, SETD4, SETD5, SETD6, SETD7, SETD9, SETDB1, SETDB2, SETMAR, SETX, SEZ6L2, SF1, SF3A1, SF3A2, SF3A3, SF3B1, SF3B2, SF3B3, SF3B4, SF3B5, SF3B6, SFI1, SFMBT1, SFMBT2,
SFN, SFPQ, SFR1, SFRP5, SFSWAP, SFT2D1, SFT2D2, SFT2D3, SFTPA1, SFTPA2, SFTPB, SFXN1, SFXN2, SFXN3, SFXN4, SFXN5, SGCA, SGCE, SGCG, SGF29, SGIP1, SGMS1, SGO1, SGO2, SGPL1,
SGPP1, SGPP2, SGSH, SGSM1, SGSM2, SGSM3, SGTA, SGTB, SH2B1, SH2B2, SH2B3, SH2D1A, SH2D1B, SH2D2A, SH2D3A, SH2D3C, SH2D4B, SH2D5, SH3BGR, SH3BGRL, SH3BGRL2, SH3BGRL3, SH3BP1, SH3BP2, SH3BP5,
SH3GL1, SH3GL3, SH3GLB1, SH3GLB2, SH3KBP1, SH3RF1, SH3RF3, SH3TC1, SH3YL1, SHARPIN, SHB, SHBG, SHC1, SHC2, SHCBP1, SHF, SHFL, SHISA7, SHKBP1, SHLD1, SHLD2, SHMT1, SHMT2, SHOC2, SHOX2,
SHPK, SHPRH, SHQ1, SHROOM1, SHTN1, SIAH1, SIAH2, SIDT1, SIDT2, SIGIRR, SIGLEC10, SIGLEC6, SIGMAR1, SIK1, SIK2, SIK3, SIKE1, SIL1, SIN3A, SIN3B, SINHCAF, SIPA1, SIPA1L3, SIRAL1, SIRAL2,
SIRPA, SIRT1, SIRT2, SIRT3, SIRT4, SIRT5, SIRT6, SIRT7, SIT1, SIVA1, SIX4, SIX5, SKA1, SKA2, SKA3, SKAP2, SKI, SKIDA1, SKIL, SKP1, SKP2, SLAIN1, SLAIN2, SLAMF1, SLAMF6,
SLAMF7, SLAMF9, SLBP, SLC10A3, SLC10A4, SLC10A7, SLC11A2, SLC12A2, SLC12A4, SLC12A5, SLC12A6, SLC12A9, SLC13A3, SLC13A4, SLC14A1, SLC15A3, SLC15A4, SLC16A1, SLC16A11, SLC16A13, SLC16A14, SLC16A3, SLC16A5, SLC16A6, SLC17A3,
SLC17A5, SLC17A9, SLC18A1, SLC18A2, SLC18B1, SLC19A1, SLC19A2, SLC1A1, SLC1A4, SLC1A5, SLC20A1, SLC20A2, SLC22A11, SLC22A13, SLC22A15, SLC22A23, SLC22A4, SLC22A5, SLC23A3, SLC25A1, SLC25A10, SLC25A11, SLC25A12, SLC25A13, SLC25A14,
SLC25A15, SLC25A16, SLC25A17, SLC25A19, SLC25A20, SLC25A21, SLC25A22, SLC25A23, SLC25A24, SLC25A25, SLC25A28, SLC25A29, SLC25A3, SLC25A30, SLC25A32, SLC25A33, SLC25A35, SLC25A36, SLC25A37, SLC25A38, SLC25A39, SLC25A4, SLC25A40, SLC25A42, SLC25A43,
SLC25A44, SLC25A45, SLC25A46, SLC25A5, SLC25A5-AS1, SLC25A51, SLC25A53, SLC25A6, SLC26A1, SLC26A10P, SLC26A11, SLC26A2, SLC26A4, SLC26A5, SLC26A6, SLC26A8, SLC27A1, SLC27A2, SLC27A4, SLC29A1, SLC29A2, SLC29A3, SLC2A1, SLC2A11, SLC2A12,
SLC2A13, SLC2A2, SLC2A3, SLC2A4, SLC2A4RG, SLC2A5, SLC2A6, SLC2A8, SLC30A1, SLC30A10, SLC30A4, SLC30A5, SLC30A6, SLC30A7, SLC30A9, SLC31A1, SLC31A2, SLC33A1, SLC33A2, SLC35A1, SLC35A2, SLC35A3, SLC35A4, SLC35A5, SLC35B1,
SLC35B2, SLC35B3, SLC35B4, SLC35C1, SLC35D1, SLC35E1, SLC35E2A, SLC35E2B, SLC35E3, SLC35E4, SLC35F2, SLC35F5, SLC35F6, SLC35G1, SLC35G2, SLC35G6, SLC35H1, SLC36A1, SLC36A4, SLC37A2, SLC37A3, SLC37A4, SLC38A1, SLC38A10, SLC38A2,
SLC38A5, SLC38A6, SLC38A7, SLC38A8, SLC38A9, SLC39A1, SLC39A10, SLC39A11, SLC39A12, SLC39A13, SLC39A14, SLC39A3, SLC39A6, SLC39A8, SLC39A9, SLC3A2, SLC40A1, SLC41A1, SLC41A2, SLC43A1, SLC43A2, SLC43A3, SLC44A1, SLC44A2, SLC45A2,
SLC45A3, SLC45A4, SLC46A1, SLC46A3, SLC48A1, SLC49A3, SLC49A4, SLC4A1, SLC4A1AP, SLC4A2, SLC4A8, SLC50A1, SLC52A2, SLC52A3, SLC5A11, SLC5A3, SLC5A5, SLC5A6, SLC60A2, SLC61A1, SLC66A1, SLC66A2, SLC66A3, SLC67A1, SLC67A1-AS,
SLC67A2, SLC6A13, SLC6A16, SLC6A19, SLC6A4, SLC6A6, SLC6A8, SLC6A9, SLC71A1, SLC71A2, SLC71A3P, SLC75A1, SLC7A1, SLC7A11, SLC7A5, SLC7A5P1, SLC7A5P2, SLC7A6, SLC7A6OS, SLC7A7, SLC7A8, SLC8A2, SLC8A3, SLC8B1, SLC9A1,
SLC9A2, SLC9A3-OT1, SLC9A4, SLC9A5, SLC9A6, SLC9A7, SLC9A8, SLC9A9, SLC9B1, SLC9B2, SLC9C1, SLCO1A2, SLCO3A1, SLCO4A1, SLCO4C1, SLCO5A1, SLEAR, SLF1, SLF2, SLFN11, SLFN12, SLFN12L, SLFN13, SLFN14, SLFN5,
SLIRP, SLIRP-OT1, SLK, SLMAP, SLMO2-ATP5E, SLTM, SLU7, SLX4, SLX4IP, SLX9, SMAD1, SMAD2, SMAD3, SMAD4, SMAD5, SMAD5-AS1, SMAD6, SMAD7, SMAGP, SMAP1, SMAP2, SMARCA2, SMARCA4, SMARCA5, SMARCAD1,
SMARCAL1, SMARCB1, SMARCC1, SMARCC2, SMARCD1, SMARCD2, SMARCD3, SMARCE1, SMC1A, SMC2, SMC3, SMC4, SMC5, SMC6, SMCHD1, SMCO1, SMCO4, SMCR8, SMDT1, SMG1, SMG5, SMG6, SMG7, SMG7-AS1, SMG8,
SMG9, SMIM10, SMIM10L2A, SMIM11, SMIM12, SMIM13, SMIM14, SMIM15, SMIM19, SMIM20, SMIM26, SMIM29, SMIM3, SMIM45, SMIM5, SMIM7, SMIM8, SMIM9, SMNDC1, SMO, SMPD1, SMPD2, SMPD3, SMPD4, SMPDL3A,
SMS, SMTN, SMU1, SMUG1, SMURF1, SMURF2, SMYD2, SMYD3, SMYD4, SMYD5, SNAI1, SNAI3, SNAP23, SNAP25, SNAP29, SNAP47, SNAPC1, SNAPC2, SNAPC3, SNAPC4, SNAPC5, SNAPIN, SNAR-F, SNAR-G1, SNAR-G2,
SNCG, SND1, SND1-IT1, SNF8, SNHG1, SNHG10, SNHG11, SNHG12, SNHG15, SNHG20, SNHG29, SNHG3, SNHG32, SNHG4, SNHG5, SNHG6, SNHG7, SNHG8, SNHG9, SNIP1, SNN, SNORA1, SNORA10, SNORA11B, SNORA12,
SNORA13, SNORA14A, SNORA14B, SNORA15, SNORA16A, SNORA17A, SNORA17B, SNORA18, SNORA21, SNORA22, SNORA24, SNORA25, SNORA26, SNORA28, SNORA29, SNORA31, SNORA32, SNORA37, SNORA38, SNORA3A, SNORA3B, SNORA4, SNORA40, SNORA41, SNORA44,
SNORA48, SNORA50C, SNORA51, SNORA52, SNORA53, SNORA55, SNORA56, SNORA57, SNORA6, SNORA61, SNORA63, SNORA64, SNORA65, SNORA66, SNORA67, SNORA68, SNORA69, SNORA70, SNORA70G, SNORA71D, SNORA71E, SNORA74B, SNORA78, SNORA7A, SNORA8,
SNORA80B, SNORA81, SNORA84, SNORA9, SNORD10, SNORD100, SNORD101, SNORD103C, SNORD104, SNORD105, SNORD105B, SNORD110, SNORD111, SNORD111B, SNORD12, SNORD124, SNORD126, SNORD12B, SNORD12C, SNORD139, SNORD15A, SNORD15B, SNORD16, SNORD17, SNORD18A,
SNORD18B, SNORD18C, SNORD19, SNORD19B, SNORD1A, SNORD1B, SNORD1C, SNORD2, SNORD21, SNORD22, SNORD24, SNORD25, SNORD26, SNORD27, SNORD28, SNORD29, SNORD30, SNORD31, SNORD32A, SNORD33, SNORD34, SNORD35A, SNORD35B, SNORD36A, SNORD36B,
SNORD36C, SNORD37, SNORD38A, SNORD38B, SNORD42A, SNORD42B, SNORD43, SNORD44, SNORD45A, SNORD45C, SNORD46, SNORD47, SNORD48, SNORD49A, SNORD49B, SNORD4A, SNORD4B, SNORD5, SNORD50A, SNORD50B, SNORD51, SNORD52, SNORD54, SNORD55, SNORD56,
SNORD56B, SNORD57, SNORD58A, SNORD58B, SNORD58C, SNORD59A, SNORD59B, SNORD6, SNORD60, SNORD61, SNORD65, SNORD68, SNORD72, SNORD73A, SNORD74, SNORD75, SNORD76, SNORD77, SNORD78, SNORD79, SNORD80, SNORD81, SNORD82, SNORD83A, SNORD83B,
SNORD86, SNORD87, SNORD88C, SNORD89, SNORD91A, SNORD91B, SNORD93, SNORD96B, SNORD99, SNPH, SNRK, SNRNP200, SNRNP25, SNRNP27, SNRNP35, SNRNP40, SNRNP48, SNRNP70, SNRPA, SNRPA1, SNRPB, SNRPB2, SNRPC, SNRPD1, SNRPD2,
SNRPD3, SNRPE, SNRPF, SNRPG, SNTA1, SNTB2, SNU13, SNUPN, SNURF, SNW1, SNX1, SNX10, SNX11, SNX13, SNX14, SNX15, SNX16, SNX17, SNX18, SNX19, SNX2, SNX20, SNX21, SNX22, SNX24,
SNX25, SNX27, SNX29, SNX29P2, SNX3, SNX30, SNX32, SNX33, SNX4, SNX5, SNX6, SNX8, SNX9, SOAT1, SOCS1, SOCS2, SOCS3, SOCS4, SOCS5, SOCS6, SOCS7, SOD1, SOD2, SOD3, SOFU1,
SOHLH2, SON, SORBS1, SORD, SORL1, SORT1, SOS1, SOS2, SOST, SOSTDC1, SOWAHD, SOX12, SOX15, SOX18, SOX30, SOX4, SOX9, SP1, SP100, SP110, SP140, SP140L, SP2, SP3, SP4,
SP5, SP8, SP9, SPA17, SPACA5, SPACA9, SPACDR, SPAG1, SPAG16, SPAG17, SPAG4, SPAG5, SPAG5-AS1, SPAG6, SPAG7, SPAG8, SPAG9, SPART-AS1, SPAST, SPATA17, SPATA18, SPATA2, SPATA20, SPATA24, SPATA2L,
SPATA32, SPATA33, SPATA4, SPATA6L, SPATA7, SPATC1, SPATC1L, SPATS2, SPC24, SPC25, SPCS1, SPCS2, SPCS3, SPDEF, SPDL1, SPDYC, SPECC1, SPECC1L, SPEF1, SPEG, SPEN, SPEN-AS1, SPG11, SPG21, SPG7,
SPHK1, SPHK2, SPI1, SPIB, SPICE1, SPIDR, SPIN1, SPIN2B, SPIN3, SPIN4, SPINDOC, SPINK4, SPINK6, SPIRE1, SPIRE2, SPMIP3, SPMIP4, SPN, SPNS1, SPOCD1, SPOCK1, SPOCK3, SPOP, SPOPL, SPOUT1,
SPPL2A, SPPL2B, SPPL3, SPR, SPRED1, SPRED2, SPRING1, SPRR2A, SPRR2B, SPRTN, SPRY1, SPRY2, SPRY3, SPRY4, SPRYD3, SPRYD4, SPRYD7, SPSB2, SPSB3, SPTA1, SPTAN1, SPTB, SPTBN4, SPTBN5, SPTLC1,
SPTLC2, SPTLC3, SPTSSA, SPTY2D1, SQLE, SQOR, SQSTM1, SRA1, SRBD1, SRC, SRCAP, SRCIN1, SRD5A1, SRD5A3, SREBF1, SREBF2, SREK1, SREK1IP1, SRF, SRFBP1, SRGAP1, SRGAP3, SRGN, SRM, SRP14,
SRP19, SRP54, SRP68, SRP72, SRP9, SRPK1, SRPK2, SRPRA, SRR, SRRD, SRRM1, SRRM2, SRRM3, SRRT, SRSF1, SRSF10, SRSF11, SRSF2, SRSF3, SRSF4, SRSF5, SRSF6, SRSF7, SRSF8, SRSF9,
SRXN1, SS18, SS18L1, SS18L2, SSB, SSBP1, SSBP2, SSBP3, SSBP4, SSC4D, SSC5D, SSH1, SSH2, SSMEM1, SSNA1, SSPOP, SSR1, SSR2, SSR3, SSR4, SSR4P1, SSRP1, SSTR2, SSU72, SSUH2,
SSX1, SSX2IP, ST13, ST20, ST20-AS1, ST20-MTHFS, ST3GAL1, ST3GAL2, ST3GAL3, ST3GAL4, ST3GAL5, ST3GAL6, ST6GAL1, ST6GALNAC1, ST6GALNAC3, ST6GALNAC4, ST6GALNAC6, ST7, ST7-AS1, ST7-OT4, ST7L, ST8SIA4, ST8SIA6, STAC3, STAG1,
STAG2, STAG3, STAG3L2, STAG3L4, STAM, STAM2, STAMBP, STAMBPL1, STAP1, STAR, STARD10, STARD13, STARD3, STEEP1, STMP1, STN1, STUM, SVBP, TAFA3, TAMALIN, TASL, TASOR, TASOR2, TEDC1, TEDC2,
TENT2, TENT4A, TENT4B, TENT5A, TENT5B, TENT5C, TEPSIN, TESMIN, THAP12, TIMCC, TIMM29, TLCD3A, TLCD3B, TLE5, TLNRD1, TMEM131L, TMEM250, TMEM266, TMEM267, TMEM268, TMEM273, TMEM277P, TMEM94, TMT1A, TMT1B,
TNFRSF10A-DT, TOGARAM1, TOP6BL, TRAPPC14, TRIR, TRMO, TSLIG2, TSLIG3A, TSLIG3B, TSLIG3C, TSPOAP1, TWNK, UQCC4, UQCC5, UQCC6, USF3, UTP25, UTP4, VCF1, VCF2, VIRMA, VMA22, VPS26C, VPS35L, VPS50,
VSIR, WASHC2A, WASHC2C, WASHC3, WASHC4, WASHC5, WDCP, WHRN, XTBD1, YJU2, YJU2B, YWHAH-AS1, ZBED11, ZBED8L, ZFTA, ZFTRAF1, ZNF22-AS1, ZNF473CR, ZNF875, ZNG1C, ZNG1E, ZNRD2

Set: TBL1XR1
transducin (beta)-like 1 X-linked receptor 1. The protein encoded by this gene has sequence similarity with members of the WD40 repeat-containing protein family. The WD40 group is a large family of proteins, which appear to have a regulatory function. It is believed that the WD40 repeats mediate protein-protein interactions and members of the family are involved in signal transduction, RNA processing, gene regulation, vesicular trafficking, cytoskeletal assembly and may play a role in the control of cytotypic differentiation. [provided by RefSeq, Jul 2008] (NCBI Entrez Gene Database, 79718)
Link: http://www.ncbi.nlm.nih.gov/gene/79718
